SUMO-specific endopeptidase activity
Mus musculus, Gene Ontology annotations

Catalysis of the hydrolysis of peptide bonds between an alpha-carboxyl group and an alpha-amino group within the small conjugating protein SUMO.

Identifier: GO:0070139
Parent terms: is a ubiquitin-like protein-specific endopeptidase activity
Aspect: molecular function
Evidence codes: IBA biological aspect of ancestor; IDA direct assay; IEA electronic annotation; IMP mutant phenotype; ISO sequence orthology; ISS sequence or structural similarity

Genes annotated directly (5):
- Senp1 (SUMO1/sentrin specific peptidase 1): enables, IMP (part of protein sumoylation; has input Sumo1) PMID:15923632; ISS; IEA; ISO
- Senp2 (SUMO/sentrin specific peptidase 2): enables, ISS; IEA; ISO
- Senp5 (SUMO/sentrin specific peptidase 5): enables, ISO
- Senp6 (SUMO/sentrin specific peptidase 6): enables, ISS; IBA; ISO
- Senp7 (SUMO1/sentrin specific peptidase 7): enables, IDA (has input Cgas) PMID:28095500; IBA
